Disease: small intestine carcinoid neuroendocrine tumor
Species: Mus musculus
Database: Alliance of Genome Resources disease annotations
Description: A neuroendocrine tumor that has material basis in cells of the neuroendocrine system and that is located in the small intestine.
Identifier: DOID:0050925
Parent terms: is a small intestine cancer; is a neuroendocrine tumor
Evidence codes: IEA electronic annotation

Associated genes (7):
- Syt13 (synaptotagmin XIII): marker via orthology, IEA based on Syt13 (Rno)
- Serpina10 (serine (or cysteine) peptidase inhibitor, clade A (alpha-1 antiproteinase, antitrypsin), member 10): marker via orthology, IEA based on Serpina10 (Rno)
- Pmp22 (peripheral myelin protein 22): marker via orthology, IEA based on Pmp22 (Rno)
- Dmd (dystrophin, muscular dystrophy): marker via orthology, IEA based on Dmd (Rno)
- Tgfbr2 (transforming growth factor, beta receptor II): marker via orthology, IEA based on Tgfbr2 (Rno)
- Errfi1 (ERBB receptor feedback inhibitor 1): marker via orthology, IEA based on Errfi1 (Rno)
- Slit2 (slit guidance ligand 2): marker via orthology, IEA based on Slit2 (Rno)
